sepsis
Homo sapiens, Harmonizome dataset GeneRIF Biological Term Annotations

Systemic disease associated with the presence of pathogenic microorganisms or their toxins in the blood.. Systemic inflammatory response syndrome with a proven or suspected infectious etiology. When sepsis is associated with organ dysfunction distant from the site of infection, it is called severe sepsis. When sepsis is accompanied by HYPOTENSION despite adequate fluid infusion, it is called SEPTIC SHOCK.|The presence of pathogenic microorganisms in the blood stream causing a rapidly progressing systemic reaction that may lead to shock. Symptoms include fever, chills, tachycardia, and increased respiratory rate. It is a medical emergency that requires urgent medical attention.|Septicemia caused by pyogenic microorganisms (e.g., STAPHYLOCOCCUS; BACILLUS), resulting in the formation of secondary foci of SUPPURATION and multiple ABSCESSES.|A disease of infectious agent resulting from the presence of pathogenic microbial agents, including pathogenic viruses, pathogenic bacteria, fungi, protozoa, multicellular parasites, and aberrant proteins known as prions. These pathogens are able to cause disease in animals and/or plants. Infectious pathologies are usually qualified as contagious disease (also called communicable disease) due to their potentiality of transmission from one person or species to another.|Sepsis associated with organ dysfunction distant from the site of infection. (Experimental Factor Ontology, EFO_0001420)

Set type: biological term
Association: gene-biological term associations from literature-supported statements describing functions of genes
Measurement: association by literature curation

Genes (211):
DEFB1, SMPD1, PDE2A, CHGA, ANGPT2, MIR223, DPP4, ELAVL1, SST, IL2, MBL2, ADAMTS13, TLR1, GSN, CXCL8, DEFB4A, ANGPT1, IGFBP3, NFKB1, LCN2, IL3, CAMP, BTLA, SCN1A, VWF,
ACTA1, IL12A, SERPINE1, ACOD1, GRPR, CAV1, TLR2, ELANE, CCL2, TIMP1, IL2RA, IL1B, LTF, CASP12, CRISPLD2, CDH5, MARCO, FABP3, ITGAM, IL18, F2R, SOD2, DEFA1A3, EDN1, MMP1,
SIRT1, MEFV, IL22, CHRNA7, HP, MIR499A, MIR146A, VCAM1, F2RL1, PON1, SERPINA12, PRDX4, JUN, IL32, CHIT1, MIR143, CEACAM1, RBP4, ACE, ADORA2A, PPARA, IL1RN, TLR4, CD276, NOS2,
VEGFA, MDM2, MYD88, CFH, TREM2, BID, PTX3, HMGB1, HAVCR2, AKT1, AQP5, TLR9, TNFSF4, STIM1, PROC, DDAH2, IGF1, SDC1, APLN, PLAT, TF, PPM1D, NPPB, IFNG, MIF,
APOC1, NLRP3, SFTPD, CD5, C3, IL12RB1, MMP8, IL11, TNFAIP3, IL27, CD14, CD24, PPARG, NOD2, PLAUR, TNNI3, MMP9, CXCL2, ADRB3, TOLLIP, ITGA4, CRP, NR3C1, PROZ, NAMPT,
MMP2, IRAK1, MAPK14, TFF1, CSF2, WNT5A, LTA, TIMP2, TICAM1, ADM, PROCR, ZBTB7C, IL6R, MIR574, PGF, IL33R, SUFU, DFFB, RELB, BCL2L11, CD163, IL4, MT-ND1, ESM1, PLG,
CXCL10, TREM1, CD40LG, TEK, MYLK, F3, ADIPOQ, IL10, CCN1, IL7, MIR122, ACKR5, THBD, CALCA, CHI3L1, SPP1, C5, CST3, HSPA4, PF4, C5AR1, SELENOS, TGFB1, FGB, TXN,
C5AR2, TLR3, F5, NOS3, IRAK3, ICAM1, PIGF, FOS, KNG1, XDH, GZMB, F7, BCL2A1, BPI, CSF3, TNFRSF14, MIR150, PDCD1, SERPING1, TNIP3, LY96, IL6, AGER, TNF, HSPD1,
MCL1, FCGR1A, PYGM, GZMK, TGM2, LEP, IL17A, GAS6, FCN1, P2RX7, LBP
